# negative regulation of macroautophagy

Organism: Drosophila melanogaster
Source: Gene Ontology annotations
Aspect: biological process
Evidence codes: IBA biological aspect of ancestor; IMP mutant phenotype

Any process that stops, prevents, or reduces the frequency, rate or extent of macroautophagy.

Genes annotated directly (10):
- Bruce (BIR repeat containing ubiquitin-conjugating enzyme): involved in, IMP PMID:18794330
- Fkbp39 (FK506-binding protein 39kD): involved in, IMP PMID:17363962
- InR (Insulin-like receptor): involved in, IMP PMID:19066463
- mTor (mechanistic Target of rapamycin): involved in, IMP PMID:15296714; IBA
- nonC (no-on-and-no-off transient C): involved in, IBA
- Raf (Raf oncogene): involved in, IMP PMID:18794330
- Ras85D (Ras oncogene at 85D): involved in, IMP PMID:18794330; IMP PMID:19066463
- Rheb (Ras homolog enriched in brain): involved in, IMP PMID:18474623
- rl (rolled): involved in, IMP PMID:18794330
- scny (scrawny): involved in, IMP PMID:22622177

Further genes annotated to more specific terms (5):
aux, ifc, mask, Rab39, Usp30

Identifier: GO:0016242
Synonyms: down regulation of macroautophagy; down-regulation of macroautophagy; downregulation of macroautophagy; negative regulation of starvation-induced autophagy
Parent terms: is a negative regulation of autophagy; is a regulation of macroautophagy
Regulates: negatively regulates macroautophagy
Child terms with annotated genes: negative regulation of autophagosome maturation (1); negative regulation of mitophagy (2); negative regulation of autophagosome assembly (1); negative regulation of lipophagy (2)
